Organism: Mus musculus
Source: Mouse Genome Informatics, Mammalian Phenotype annotations of single-gene genotypes

Genes whose perturbation gives this phenotype (1):
- Slc38a2 (solute carrier family 38, member 2): Slc38a2<em1Zhxy>/Slc38a2<em1Zhxy> PMID:36722887

Phenotype: increased ferroptosis
more than the expected amount or rate of ferroptosis in the whole organism, tissue, or cell population
Identifier: MP:0014359
Synonyms: elevated iron-dependent programmed cell death
Parent terms: is a abnormal ferroptosis
